Disease: Waardenburg Syndrome Type 2F
Species: Homo sapiens
Database: Rat Genome Database disease ontology annotations
Description: Waardenburg Syndrome characterized by congenital or neonatal-onset sensorineural hearing loss and altered pigmentation of the iris, hair, and skin. Caused by homozygous mutation in the KITLG gene on chromosome 12q21.
Identifier: DOID:9000750
Synonyms: WAARDENBURG SYNDROME 2F; WAARDENBURG SYNDROME, IIA 2F; WS2F
Parent terms: is a Waardenburg Syndrome Type 2
Evidence codes: IAGP association of genotype and phenotype

Genes annotated directly (2):
- KITLG (KIT ligand): IAGP from ClinVar; IAGP from OMIM; IAGP from ClinVar PMID:16199547; 1 more
- MTFMT (mitochondrial methionyl-tRNA formyltransferase): IAGP from ClinVar PMID:25741868
